# folate transmembrane transport

Organism: Gallus gallus
Source: Gene Ontology annotations
Aspect: biological process
Evidence codes: IEA electronic annotation

The process in which a folic acid, or one of its derivatives (dihydrofolate, tetrahydrofolate, methylene-tetrahydrofolate or methyl-tetrahydrofolate) is transported across a membrane.

Genes annotated directly (3):
- SLC46A1 (solute carrier family 46 member 1): involved in, IEA
- ABCC5 (ATP binding cassette subfamily C member 5): involved in, IEA
- SLC19A1 (solute carrier family 19 member 1): involved in, IEA

Further genes annotated to more specific terms (1):
LRP2

Identifier: GO:0098838
Parent terms: is a folic acid transport; is a vitamin transmembrane transport; is a carboxylic acid transmembrane transport
Child terms with annotated genes: folate import across plasma membrane (3)
